MCFD2
Homo sapiens, miEAA, NPInter precursor

microRNAs (6):
hsa-mir-6807, hsa-mir-98, hsa-mir-421, hsa-mir-191, hsa-mir-30c-1, hsa-mir-411
